Compound: INDISULAM
Species: Homo sapiens
Database: Probes & Drugs

Targets (21):
- CRBN (cereblon): biochemical pActivity 6.44
- CA3 (carbonic anhydrase 3): biochemical pActivity 4.98
- NCE103: biochemical pActivity 6.88
- CA5B (carbonic anhydrase 5B): biochemical pActivity 7.64
- CYNT: biochemical pActivity 6.37
- CA14 (carbonic anhydrase 14): biochemical pActivity 6.98
- CA6 (carbonic anhydrase 6): biochemical pActivity 7.33
- CA5A (carbonic anhydrase 5A): biochemical pActivity 7.1
- CA: biochemical pActivity 6.79; cellular pActivity 6.79
- CA9 (carbonic anhydrase 9): modulator; biochemical pActivity 7.62
- CA1 (carbonic anhydrase 1): inhibitor; biochemical pActivity 7.51
- CA7 (carbonic anhydrase 7): inhibitor; biochemical pActivity 6.91
- MTCA1: biochemical pActivity 7.01
- CA4 (carbonic anhydrase 4): biochemical pActivity 7.19
- RBM39 (RNA binding motif protein 39): binding agent
- CA15: biochemical pActivity 7.14
- MTCA2: biochemical pActivity 6.14
- CA2 (carbonic anhydrase 2): biochemical pActivity 7.82
- CAN2: biochemical pActivity 6.02
- 1272966: biochemical pActivity 6.65
- CA12 (carbonic anhydrase 12): inhibitor; biochemical pActivity 8.47
